Organism: Homo sapiens
Source: Harmonizome dataset Pathway Commons Protein-Protein Interactions
Set type: interacting protein
Association: protein-protein associations from low-throughput or high-throughput protein-protein interaction data
Measurement: association by data aggregation

Genes (102):
- STXBP1 (syntaxin binding protein 1)
- DLG4 (discs large MAGUK scaffold protein 4)
- PPFIA3 (PPFI scaffold protein A3)
- MYBPC3 (myosin binding protein C3)
- CAMK2A (calcium/calmodulin dependent protein kinase II alpha)
- TTN (titin)
- RASGRF2 (Ras protein specific guanine nucleotide releasing factor 2)
- GRIN2D (glutamate ionotropic receptor NMDA type subunit 2D)
- RIMS1 (regulating synaptic membrane exocytosis 1)
- TNNI1 (troponin I1, slow skeletal type)
- PPP3CB (protein phosphatase 3 catalytic subunit beta)
- ITPR3 (inositol 1,4,5-trisphosphate receptor type 3)
- CNGB1 (cyclic nucleotide gated channel subunit beta 1)
- TNNI2 (troponin I2, fast skeletal type)
- PYGM (glycogen phosphorylase, muscle associated)
- ITGA1 (integrin subunit alpha 1)
- MYL9 (myosin light chain 9)
- MYH3 (myosin heavy chain 3)
- MYH11 (myosin heavy chain 11)
- TLN1 (talin 1)
- PYGB (glycogen phosphorylase B)
- CALM1 (calmodulin 1)
- TNNI3 (troponin I3, cardiac type)
- RASGRP4 (RAS guanyl releasing protein 4)
- CNGA1 (cyclic nucleotide gated channel subunit alpha 1)
- TPM4 (tropomyosin 4)
- RHO (rhodopsin)
- SLC17A7 (solute carrier family 17 member 7)
- NFATC2 (nuclear factor of activated T cells 2)
- MYH8 (myosin heavy chain 8)
- TRPC3 (transient receptor potential cation channel subfamily C member 3)
- DES (desmin)
- RASGRP1 (RAS guanyl releasing protein 1)
- CAMK2D (calcium/calmodulin dependent protein kinase II delta)
- SORBS3 (sorbin and SH3 domain containing 3)
- NFATC1 (nuclear factor of activated T cells 1)
- VCL (vinculin)
- SNAP25 (synaptosome associated protein 25)
- PRKCB (protein kinase C beta)
- UNC13B (unc-13 homolog B)
- PRKCZ (protein kinase C zeta)
- MYL3 (myosin light chain 3)
- RASGRP2 (RAS guanyl releasing protein 2)
- TNNT3 (troponin T3, fast skeletal type)
- PXN (paxillin)
- LMOD1 (leiomodin 1)
- TCAP (titin-cap)
- MYL4 (myosin light chain 4)
- MYL1 (myosin light chain 1)
- STX1A (syntaxin 1A)
- TSPOAP1 (TSPO associated protein 1)
- SYT5 (synaptotagmin 5)
- ACTN2 (actinin alpha 2)
- TPM1 (tropomyosin 1)
- PLA2G4A (phospholipase A2 group IVA)
- PPFIA1 (PPFI scaffold protein A1)
- TNNT1 (troponin T1, slow skeletal type)
- PRKCA (protein kinase C alpha)
- NEB (nebulin)
- CAMK2B (calcium/calmodulin dependent protein kinase II beta)
- TRPC6 (transient receptor potential cation channel subfamily C member 6)
- VAMP2 (vesicle associated membrane protein 2)
- DMD (dystrophin)
- MYL2 (myosin light chain 2)
- ACTA2 (actin alpha 2, smooth muscle)
- GRIN2C (glutamate ionotropic receptor NMDA type subunit 2C)
- CPLX1 (complexin 1)
- TMOD1 (tropomodulin 1)
- CAMK2G (calcium/calmodulin dependent protein kinase II gamma)
- TNNC1 (troponin C1, slow skeletal and cardiac type)
- GRIN2B (glutamate ionotropic receptor NMDA type subunit 2B)
- RASGRF1 (Ras protein specific guanine nucleotide releasing factor 1)
- MYL6B (myosin light chain 6B)
- ACTN3 (actinin alpha 3)
- ACTG2 (actin gamma 2, smooth muscle)
- NEFL (neurofilament light chain)
- MYL12B (myosin light chain 12B)
- NFATC3 (nuclear factor of activated T cells 3)
- TNNC2 (troponin C2, fast skeletal type)
- SORBS1 (sorbin and SH3 domain containing 1)
- UBC (ubiquitin C)
- RAB3A (RAB3A, member RAS oncogene family)
- TNNT2 (troponin T2, cardiac type)
- PPP3R1 (protein phosphatase 3 regulatory subunit B, alpha)
- CALD1 (caldesmon 1)
- SYT1 (synaptotagmin 1)
- MYL6 (myosin light chain 6)
- PRKCD (protein kinase C delta)
- TPM2 (tropomyosin 2)
- PPFIA2 (PPFI scaffold protein A2)
- MYBPC1 (myosin binding protein C1)
- GRIN2A (glutamate ionotropic receptor NMDA type subunit 2A)
- AKAP9 (A-kinase anchoring protein 9)
- GRIN1 (glutamate ionotropic receptor NMDA type subunit 1)
- TPM3 (tropomyosin 3)
- PPP3CA (protein phosphatase 3 catalytic subunit alpha)
- PPFIA4 (PPFI scaffold protein A4)
- MYH6 (myosin heavy chain 6)
- MYBPC2 (myosin binding protein C2)
- VIM (vimentin)
- ITGB5 (integrin subunit beta 5)
- PYGL (glycogen phosphorylase L)

Gene list: TRPM2
transient receptor potential cation channel, subfamily M, member 2. The protein encoded by this gene is a calcium-permeable cation channel that is regulated by free intracellular ADP-ribose. The encoded protein is activated by oxidative stress and confers susceptibility to cell death. Several alternatively spliced transcript variants of this gene have been described, but their full-length nature is not known. [provided by RefSeq, Jul 2008] (NCBI Entrez Gene Database, 7226)
Link: http://www.ncbi.nlm.nih.gov/gene/7226
